microRNA set: STEAP2
Species: Homo sapiens
Database: miEAA, miRTarBase mature

microRNAs (42):
hsa-miR-6849-3p, hsa-miR-4722-5p, hsa-miR-4793-3p, hsa-miR-766-3p, hsa-miR-6776-5p, hsa-miR-508-5p, hsa-miR-6736-5p, hsa-miR-940, hsa-miR-1262, hsa-miR-661, hsa-miR-19b-3p, hsa-miR-7703, hsa-miR-6501-3p, hsa-miR-1827, hsa-miR-3929, hsa-miR-3664-5p, hsa-miR-4701-3p, hsa-miR-455-3p, hsa-miR-6884-5p, hsa-miR-6720-5p, hsa-miR-542-3p, hsa-miR-4432, hsa-miR-197-3p, hsa-miR-485-5p, hsa-miR-6512-3p,
hsa-miR-1910-3p, hsa-miR-4522, hsa-miR-4537, hsa-miR-4649-3p, hsa-miR-6808-5p, hsa-miR-4478, hsa-miR-6893-5p, hsa-miR-4696, hsa-miR-1227-3p, hsa-miR-1247-3p, hsa-miR-665, hsa-miR-6742-3p, hsa-miR-4327, hsa-miR-6499-3p, hsa-miR-451b, hsa-miR-4252, hsa-miR-6511a-5p
